GO0035254 glutamate receptor binding
Homo sapiens, miEAA, miRWalk GO mature

microRNAs (12):
- hsa-miR-92a-3p
- hsa-miR-125b-5p
- hsa-miR-744-3p
- hsa-miR-185-5p
- hsa-miR-130b-3p
- hsa-miR-93-5p
- hsa-miR-30c-5p
- hsa-miR-19b-3p
- hsa-miR-1914-3p
- hsa-miR-26b-5p
- hsa-miR-17-5p
- hsa-miR-34a-5p
